Gene list: heart valve formation
Species: Homo sapiens
Database: Harmonizome dataset GO Biological Process Annotations
Description: The developmental process pertaining to the initial formation of a heart valve from unspecified parts. This process begins with the specific processes that contribute to the appearance of the discrete structure and ends when the structural rudiment is recognizable. (Gene Ontology, GO_0003188)
Link: http://amigo.geneontology.org/amigo/term/GO:0003188
Set type: biological process
Association: gene-biological process associations from curated gene annotations
Measurement: association by literature curation

Genes (11):
- GJA5 (gap junction protein alpha 5)
- HEY2 (hes related family bHLH transcription factor with YRPW motif 2)
- HEY1 (hes related family bHLH transcription factor with YRPW motif 1)
- ZFPM1 (zinc finger protein, FOG family member 1)
- SOX9 (SRY-box transcription factor 9)
- TBX20 (T-box transcription factor 20)
- GATA4 (GATA binding protein 4)
- OLFM1 (olfactomedin 1)
- SCX (scleraxis bHLH transcription factor)
- SMAD4 (SMAD family member 4)
- NOTCH1 (notch receptor 1)
